YEATS4
Homo sapiens, Enrichr library Enrichr Submissions TF-Gene Coocurrence

Set type: genes that most often occur with a transcription factor in gene lists submitted by users
Resource: http://amp.pharm.mssm.edu/Enrichr

Genes (299):
SMC2, RFC2, MRPL41, KIF11, PLK1, PSMD14, PARP1, HDAC2, RAD51AP1, NDC80, KPNB1, DEK, PABPC1, RBBP8, UNG, RACGAP1, MLF2, DEPDC1B, CDK4, CKAP2, NOP56, KIF20B, MELK, NCAPH, CCT5,
KPNA2, CCT7, MCM4, RAN, ILF2, MTHFD2, C1QBP, LSM5, EIF4A1, NAE1, PSIP1, CDT1, HPRT1, PSAT1, NAP1L1, RBBP4, PDPK1, HSPE1, MYC, SPC25, TIMELESS, SRSF2, LBR, ECT2, DTL,
NUCKS1, VIM, ARL6IP1, POLR1G, TRIP13, EIF5A, EGR1, ITM2C, DDOST, TRAF3, ASF1B, TOP2A, CDC45, TPX2, RPL31, FBXO5, AURKA, MIS18BP1, MRPS7, PLK4, RAD51, H2AX, HMGB2, HNRNPC, SLC25A5,
SNRPF, NUCLEOLIN, PSMC3, DNPEP, DNMT1, CTDSP2, ERH, RPL35, CCNA2, CENPW, FANCI, HNRNPAB, CHAF1B, CDK1, NPM1, EEF1B2, IMPDH2, TCP1, LSM3, CKS1B, DUSP6, BIRC5, RAD21, SRP9, NUF2,
HNRNPD, DUT, CACYBP, MRPS12, KNTC1, PBK, CENPU, RFC3, CHEK2, ATP5F1C, PITRM1, MCM6, PSMA5, HJURP, HNRNPA2B1, GINS1, BUB1B, ODC1, PKM, CDCA5, CISD2, SMC3, NASP, LRIG1, BHLHE40,
MTHFD1, SAE1, HSPA8, HELLS, PSMG1, HINT1, FBL, RUVBL1, DCTPP1, RANBP1, ACTB, DDIT4, TUBB, AURKB, MSH6, WDHD1, NUDT21, MCM7, RPS5, DLGAP5, HSP90AA1, EEF2, UHRF1, RNASEH2B, DDR2,
BRCA1, PTGES3, PRIM1, TIPIN, HAT1, SUB1, SRSF3, GINS2, VRK1, NME1, HMGN2, SOAT2, KIF2C, NCAPG, TUBA1B, CCT6A, JUN, MSH2, GTPBP4, HAUS1, CCT3, PHGDH, RPL12, CKS2, KIF23,
ASPM, CDC7, CCNB2, BLM, CCT2, SERBP1, SNRPD2, HMGB1, CDK2, USP1, CDCA8, NOP58, DKC1, SNRPD1, LMNB1, POLE2, STMN1, RBBP7, HMMR, DNAJA1, RPA3, UBE2T, HNRNPU, FANCA, PRNP,
CENPA, LSM4, DTYMK, CDCA7, POLR1B, PCLAF, SMC4, EZH2, HSPD1, RPS24, TTK, UBE2C, BUB3, TFRC, SNRPA1, RPL23, CENPN, MAD2L1, CHEK1, ORC6, ANLN, CENPK, RPLP0, SRSF1, PKN1,
DNAJC9, PA2G4, CENPH, CELSR1, TYMS, CDC20, PRMT1, NCAPG2, PAICS, ANP32E, IVNS1ABP, TMPO, HSP90AB1, MCM3, FEN1, CENPE, FABP5, EEF1E1, RRM1, SSRP1, CHAF1A, ZWINT, LDHA, HOOK2, GPI,
CDKN3, CEP55, ACTL6A, BUB1, PRC1, PSMA7, DUSP1, NUSAP1, DHX15, NCOA3, MCM2, ATAD2, PTTG1, MND1, CENPM, KIF15, PSMC6, RPS21, CITED2, RPL22L1, HOOK1, H2AZ1, PTMA, MKI67, RPS9,
GMNN, MCM5, SNRPB, CCNB1, SNRPE, DNA2, DDX21, CCT4, PPA1, EEF1A1, CDC6, EXOSC8, CSE1L, RRM2, CENPF, RFC5, SRSF7, MCM10, NUP107, PHB2, EPRS1, DSCC1, PCNA, RFC4
